# tRNA transport

Organism: Saccharomyces cerevisiae S288C
Source: Gene Ontology annotations
Aspect: biological process
Evidence codes: IMP mutant phenotype

The directed movement of tRNA, transfer ribonucleic acid, into, out of or within a cell, or between cells, by means of some agent such as a transporter or pore.

Genes annotated directly (1):
- MTR10 (mRNA transport regulator MTR10): involved in, IMP PMID:17409072; IMP PMID:20032305

Further genes annotated to more specific terms (25):
- CRM1 (exportin CRM1)
- SOL1 (Sol1p)
- TEF1 (translation elongation factor EF-1 alpha)
- MEX67 (Mex67p)
- MSN5 (karyopherin MSN5)
- TOM20 (TOM complex receptor protein TOM20)
- GLE1 (nucleoporin GLE1)
- SSA2 (Hsp70 family chaperone SSA2)
- LOS1 (Ran GTPase-binding protein LOS1)
- NSP1 (FG-nucleoporin NSP1)
- SIS1 (type II HSP40 co-chaperone SIS1)
- NUP49 (FG-nucleoporin NUP49)
- NUP133 (Nup133p)
- SOL2 (Sol2p)
- MTR2 (Mtr2p)
- YDJ1 (type I HSP40 co-chaperone YDJ1)
- CEX1 (COPI-interacting protein CEX1)
- RNA1 (GTPase-activating protein RNA1)
- NUP116 (FG-nucleoporin NUP116)
- UTP9 (Utp9p)
- DBP5 (ATP-dependent RNA helicase DBP5)
- UTP22 (rRNA-processing protein UTP22)
- NUP145 (nucleocytoplasmic transporter NUP145)
- UTP8 (Utp8p)
- TEF2 (translation elongation factor EF-1 alpha)

Identifier: GO:0051031
Parent terms: is a RNA transport
Child terms with annotated genes: tRNA export from nucleus (21); tRNA import into mitochondrion (1); tRNA import into nucleus (4)
